Organism: Homo sapiens
Source: Harmonizome dataset GO Biological Process Annotations 2023
Set type: biological process
Association: gene-biological process associations from curated gene annotations
Measurement: association by literature curation

Genes (30):
- AMBRA1 (autophagy and beclin 1 regulator 1)
- ANKLE2 (ankyrin repeat and LEM domain containing 2)
- BMP2 (bone morphogenetic protein 2)
- CALM1 (calmodulin 1)
- CALM2 (calmodulin 2)
- CALM3 (calmodulin 3)
- CAMTA1 (calmodulin binding transcription activator 1)
- CDCA2 (cell division cycle associated 2)
- CDH5 (cadherin 5)
- CHP2 (calcineurin like EF-hand protein 2)
- CNEP1R1 (CTD nuclear envelope phosphatase 1 regulatory subunit 1)
- DYNLL1 (dynein light chain LC8-type 1)
- GBA1 (glucosylceramidase beta 1)
- LILRB2 (leukocyte immunoglobulin like receptor B2)
- MTMR9 (myotubularin related protein 9)
- NSMF (NMDA receptor synaptonuclear signaling and neuronal migration factor)
- PIN1 (peptidylprolyl cis/trans isomerase, NIMA-interacting 1)
- PPIA (peptidylprolyl isomerase A)
- PPP1R16B (protein phosphatase 1 regulatory subunit 16B)
- PPP1R7 (protein phosphatase 1 regulatory subunit 7)
- PPP2R5A (protein phosphatase 2 regulatory subunit B'alpha)
- PRKCD (protein kinase C delta)
- PTBP1 (polypyrimidine tract binding protein 1)
- PTPA (protein phosphatase 2 phosphatase activator)
- RIPK3 (receptor interacting serine/threonine kinase 3)
- ROCK1 (Rho associated coiled-coil containing protein kinase 1)
- SMPD1 (sphingomyelin phosphodiesterase 1)
- SPPL3 (signal peptide peptidase like 3)
- SRC (SRC proto-oncogene, non-receptor tyrosine kinase)
- TGFB1 (transforming growth factor beta 1)

Gene list: positive regulation of dephosphorylation
Any process that activates or increases the frequency, rate or extent of removal of phosphate groups from a molecule. (Gene Ontology, GO_0035306)
Link: http://amigo.geneontology.org/amigo/term/GO_0035306
